isoniazid BOSS
Homo sapiens, Enrichr library DSigDB

Set type: genes related to a drug: targets, kinase assay hits, perturbation signatures and literature links
Resource: http://tanlab.ucdenver.edu/DSigDB/DSigDBv1.0/

Genes (47):
ABCA1 ABCB1 AHR ALB ATP8A2 BCL2 CD4 CDT1 CSF2 CYGB CYP1A2 CYP2B6 CYP2C8 CYP2C9 CYP3A4 CYREN F9 GLI2 GRN GSTT1 HLP HPD IFNG IGHV3-16 IL10
INHA INS INTS4 KSR1 MPO NDUFA5 PHETA1 PLXNA3 PRSS3 RNF34 SLC17A5 SLC25A16 SLC52A2 SLC6A20 SLC7A1 TNF TPM3 TSC1 TSPAN1 TUBE1 TXN TYRP1
